Organism: Xenopus laevis
Source: Alliance of Genome Resources disease annotations
Evidence codes: IEA electronic annotation

Associated genes (2):
- tubb6.L (tubulin beta 6 class V L homeolog): implicated via orthology, IEA based on TUBB6 (Hsa)
- tubb6.S (tubulin beta 6 class V S homeolog): implicated via orthology, IEA based on TUBB6 (Hsa)

Disease: congenital facial palsy with ptosis and velopharyngeal dysfunction
A syndrome characterized by variable congenital nonprogressive bilateral facial palsy, velopharyngeal dysfunction, and ptosis, without limitation of ocular abduction, limb abnormalities, or impaired cognition that has material basis in heterozygous mutation in the TUBB6 gene on chromosome 18p11.
Identifier: DOID:0070743
Synonyms: FPVEPD; TUBB6-related condition
Parent terms: is a autosomal dominant disease; is a facial paralysis; is a syndrome
